microglial cell activation
Mus musculus, Gene Ontology annotations

The change in morphology and behavior of a microglial cell resulting from exposure to a cytokine, chemokine, cellular ligand, or soluble factor.

Identifier: GO:0001774
Parent terms: is a leukocyte activation involved in inflammatory response; is a macrophage activation; is a glial cell activation
Child terms with annotated genes: microglial cell activation involved in immune response (5)
Aspect: biological process
Evidence codes: IBA biological aspect of ancestor; IDA direct assay; IEA electronic annotation; IGI genetic interaction; IMP mutant phenotype; ISO sequence orthology; ISS sequence or structural similarity; NAS non-traceable author statement

Genes annotated directly (16):
- Ager (advanced glycosylation end product-specific receptor): involved in, IGI with UniProtKB:P05067 PMID:22406537; IBA; IEA; ISO
- Aif1 (allograft inflammatory factor 1): involved in, NAS PMID:17011575
- C1qa (complement component 1, q subcomponent, alpha polypeptide): involved in, IGI with UniProtKB:P05067, UniProtKB:P05067, UniProtKB:P49768 (occurs in amyloid-beta complex; occurs in hippocampal formation) PMID:15269255
- C5ar1 (complement component 5a receptor 1): involved in, IGI with UniProtKB:P05067 (occurs in brain; occurs in cortex) PMID:19561098
- Clu (clusterin): involved in, ISS; IEA; ISO
- Ifng (interferon gamma): involved in, IGI with UniProtKB:P05067 (occurs in hippocampal formation) PMID:20368278; IGI with UniProtKB:P05067, UniProtKB:P49768 (occurs in microglial cell) PMID:26227742; IGI with ComplexPortal:CPX-1062 (occurs in microglial cell; occurs in cerebral cortex) PMID:7715705; ISO; 1 more
- Ifngr1 (interferon gamma receptor 1): involved in, IGI with UniProtKB:P05067 (occurs in hippocampal formation; occurs in cerebral cortex) PMID:17255335
- Itgam (integrin alpha M): involved in, IMP (occurs in midbrain; part of cellular response to stress) PMID:18981141
- Jak2 (Janus kinase 2): involved in, IGI with Ifng (occurs in microglial cell) PMID:26227742
- Jun (Jun proto-oncogene, AP-1 transcription factor subunit): acts upstream of or within, IMP (occurs in facial nerve) PMID:15233917
- Kcnj8 (potassium inwardly-rectifying channel, subfamily J, member 8): acts upstream of or within, IMP PMID:29540778
- Mir7116 (microRNA 7116): acts upstream of or within negative effect, IDA (part of reactive gliosis) PMID:28543680
- Naglu (alpha-N-acetylglucosaminidase (Sanfilippo disease IIIB)): acts upstream of or within, IMP PMID:26607664
- Snca (synuclein, alpha): acts upstream of or within, IMP PMID:17035541
- Tnf (tumor necrosis factor): involved in, IDA PMID:22950459
- Trem2 (triggering receptor expressed on myeloid cells 2): involved in, IMP PMID:28592261; IMP (part of regulation of amyloid-beta clearance) PMID:28802038; IGI with UniProtKB:P10636 (occurs in piriform cortex; occurs in hippocampal formation) PMID:29073081; IGI with ComplexPortal:CPX-1120 (occurs in microglial cell; occurs in hippocampal formation; part of cellular response to amyloid-beta) PMID:29518356; 1 more

Genes annotated directly: involved in, ISO; IEA (5):
Ifngr2, Tlr9, Il10, Tlr6, Tlr1

Genes annotated directly: involved in, ISO (15):
App, Casp1, Csf1r, Cx3cl1, Cx3cr1, Fpr2, Fpr3, Il10ra, Il13, Il4, Nampt, Tlr2, Tlr3, Tlr4, Trpv1

Complexes and other annotated entities (1):
- Integrin alphaM-beta2 complex: involved in, IMP (occurs in midbrain; part of cellular response to stress) PMID:18981141

Further genes annotated to more specific terms (3):
Grn, Tyrobp, Il33
